Set: TG(16:0/20:1(11Z)/20:4(5Z,8Z,11Z,14Z))[iso6]
Species: Homo sapiens
Database: Harmonizome dataset HMDB Metabolites of Enzymes
Link: http://www.hmdb.ca/metabolites/HMDB05387
Set type: metabolite
Association: protein-metabolite associations by manual literature curation
Measurement: association by literature curation

Genes (30):
APOC2, CEL, CES1, CPT1A, CPT1B, CPT2, DGAT1, DGAT2, GPAT3, LIPA, LIPC, LIPE, LIPF, LIPG, LPL, MGLL, MOGAT1, MOGAT2, MOGAT3, MTTP, P4HB, PLB1, PLIN4, PNLIP, PNLIPRP1,
PNLIPRP2, PNLIPRP3, PNPLA2, PNPLA3, PNPLA4
